mmu-miR-698-5p
Mus musculus, DIANA-TarBase v9

Targets supported by HITS-CLIP (27):
- Appbp2 (amyloid beta precursor protein binding protein 2)
- Arl5a (ADP-ribosylation factor-like 5A)
- Jmjd1c (jumonji domain containing 1C)
- Chml (choroideremia-like)
- Eif4g1 (eukaryotic translation initiation factor 4, gamma 1)
- Nol9 (nucleolar protein 9)
- Naa30 (N(alpha)-acetyltransferase 30, NatC catalytic subunit)
- Rars1 (arginyl-tRNA synthetase 1)
- Zmiz1 (zinc finger, MIZ-type containing 1)
- Cct5 (chaperonin containing TCP1 subunit 5)
- Arl5b (ADP-ribosylation factor-like 5B)
- Rpl23 (ribosomal protein L23)
- Lamtor4 (late endosomal/lysosomal adaptor, MAPK and MTOR activator 4)
- Il2ra (interleukin 2 receptor, alpha chain)
- Ddx24 (DEAD box helicase 24)
- Taf1d (TATA-box binding protein associated factor, RNA polymerase I, D)
- Dynll2 (dynein light chain LC8-type 2)
- Dnmt1 (DNA methyltransferase 1)
- Ldlr (low density lipoprotein receptor)
- Tigar (Trp53 induced glycolysis regulatory phosphatase)
- Atg16l1 (autophagy related 16 like 1)
- Clk2 (CDC-like kinase 2)
- Ier3 (immediate early response 3)
- Yju2b (YJU2 splicing factor homolog B)
- Atad3a (ATPase family, AAA domain containing 3A)
- Cdcp1 (CUB domain containing protein 1)
- Tbc1d10c (TBC1 domain family, member 10c)
